Relations of Homo sapiens TAFA4 in curated interaction databases, through Pathway Commons

TAFA4 interacts with ABRAXAS2 (IntAct/BioGRID) [PMID 28514442, 33961781]; APP (BioGRID) [PMID 21832049]; APPBP2 (IntAct/BioGRID) [PMID 25416956]; AVL9 (IntAct/BioGRID) [PMID 28514442, 33961781]; B4GALT6 (IntAct/BioGRID) [PMID 28514442, 33961781]; CLN5 (IntAct/BioGRID) [PMID 28514442]; CNTNAP1 (IntAct/BioGRID) [PMID 28514442, 33961781]; COL6A2 (IntAct/BioGRID) [PMID 28514442, 33961781]; DSC2 (IntAct/BioGRID) [PMID 28514442, 33961781]; FN1 (IntAct/BioGRID) [PMID 28514442, 33961781]; FREM2 (IntAct/BioGRID) [PMID 28514442, 33961781]; GPLD1 (IntAct/BioGRID) [PMID 28514442, 33961781]; HS6ST1 (IntAct/BioGRID) [PMID 28514442, 33961781]; INSR (IntAct/BioGRID) [PMID 28514442, 33961781]; ITGA4 (IntAct/BioGRID) [PMID 28514442]; ITGA5 (IntAct/BioGRID) [PMID 28514442, 33961781]; ITGA8 (BioGRID) [PMID 33961781]; ITGB1 (IntAct/BioGRID) [PMID 28514442]; ITPR1 (IntAct/BioGRID) [PMID 28514442, 33961781]; ITPR2 (IntAct/BioGRID) [PMID 28514442, 33961781]; ITPR3 (IntAct/BioGRID) [PMID 28514442, 33961781]; ITPRID2 (IntAct/BioGRID) [PMID 28514442, 33961781]; LAMC1 (BioGRID) [PMID 33961781]; LEPR (IntAct/BioGRID) [PMID 28514442, 33961781]; LIFR (IntAct/BioGRID) [PMID 28514442, 33961781].
TAFA4 interacts with LRP11 (IntAct/BioGRID) [PMID 28514442, 33961781]; LRP2 (IntAct/BioGRID) [PMID 28514442]; LRRC4B (IntAct/BioGRID) [PMID 28514442, 33961781]; M6PR (IntAct/BioGRID) [PMID 28514442, 33961781]; MGRN1 (IntAct/BioGRID) [PMID 28514442]; MIA2 (IntAct/BioGRID) [PMID 28514442]; MIA3 (IntAct/BioGRID) [PMID 28514442, 33961781]; MIOS (IntAct/BioGRID) [PMID 28514442, 33961781]; MOXD1 (IntAct/BioGRID) [PMID 28514442]; MRC2 (IntAct/BioGRID) [PMID 28514442, 33961781]; NRP1 (IntAct/BioGRID) [PMID 28514442, 33961781]; NRXN3 (IntAct/BioGRID) [PMID 28514442, 33961781]; PLXNA1 (IntAct/BioGRID) [PMID 28514442, 33961781]; PLXNA2 (IntAct/BioGRID) [PMID 28514442, 33961781]; POMGNT2 (IntAct/BioGRID) [PMID 28514442, 33961781]; PRCP (IntAct/BioGRID) [PMID 28514442, 33961781]; PTPRU (IntAct/BioGRID) [PMID 28514442, 33961781]; PTS (IntAct/BioGRID) [PMID 28514442, 33961781]; SEZ6L2 (IntAct/BioGRID) [PMID 28514442, 33961781]; SORL1 (IntAct/BioGRID) [PMID 28514442]; SUSD5 (IntAct/BioGRID) [PMID 28514442, 33961781]; TCTN1 (IntAct/BioGRID) [PMID 28514442]; TCTN2 (IntAct/BioGRID) [PMID 28514442]; TGFBR3 (IntAct/BioGRID) [PMID 28514442, 33961781]; TM7SF3 (IntAct/BioGRID) [PMID 28514442, 33961781].
TAFA4 interacts with TMEM67 (IntAct/BioGRID) [PMID 28514442, 33961781]; VCAN (IntAct/BioGRID) [PMID 28514442, 33961781]; ZER1 (IntAct/BioGRID) [PMID 28514442, 33961781]; ZYG11B (IntAct/BioGRID) [PMID 28514442].